TYSND1 (Homo sapiens): relations recorded in curated interaction databases

TYSND1 interacts with ACOX1 (IntAct/BioGRID) [PMID 22002062]; AGPS (BioGRID) [PMID 34079125]; ANKRD40 (IntAct/BioGRID) [PMID 28514442, 33961781]; AR (BioGRID) [PMID 32814769]; ARHGEF39 (BioGRID) [PMID 33961781]; ATXN7L1 (BioGRID) [PMID 33961781]; CAT (IntAct/BioGRID) [PMID 22002062, 29568061]; CCNF (BioGRID) [PMID 36114006]; ECI2 (IntAct) [PMID 22002062]; ESR2 (BioGRID) [PMID 29509190]; GZMH (BioGRID) [PMID 33961781]; HSD17B4 (IntAct) [PMID 22002062]; HSPA8 (IntAct/BioGRID) [PMID 28514442, 33961781]; JOSD2 (IntAct/BioGRID) [PMID 19615732, 26186194, 28514442, 33961781]; LONP2 (IntAct) [PMID 22002062]; NBR1 (BioGRID) [PMID 33545068]; PEX5 (BioGRID) [PMID 22002062, 30378028]; SCP2 (IntAct) [PMID 22002062]; SQSTM1 (BioGRID) [PMID 33545068]; STUB1 (IntAct/BioGRID) [PMID 28514442, 33961781]; TEKT3 (IntAct/BioGRID) [PMID 28514442, 33961781]; TH (BioGRID) [PMID 22002062]; TRIM67 (BioGRID) [PMID 36215168]; VPS37D (BioGRID) [PMID 33961781]; XPO1 (BioGRID) [PMID 26673895].
TYSND1 interacts with XXYLT1 (BioGRID) [PMID 33961781]; ZRANB1 (BioGRID) [PMID 35944360].